# Congenital hypoplastic anemia

Organism: Homo sapiens
Source: Human Phenotype Ontology gene annotations

A type of hypoplastic anemia with congenital onset.

Genes with this phenotype in their diseases (5):
- KIF23 (kinesin family member 23): congenital dyserythropoietic anemia type 3 (OMIM:105600)
- LPIN2 (lipin 2): Majeed syndrome (ORPHA:77297, very frequent)
- RMRP (RNA component of mitochondrial RNA processing endoribonuclease): cartilage-hair hypoplasia (OMIM:250250)
- RPS19 (ribosomal protein S19): Diamond-Blackfan anemia 1 (OMIM:105650)
- ZNF699 (zinc finger protein 699): DEGCAGS syndrome (OMIM:619488, 2/13)

Identifier: HP:0004810
Synonyms: Congenital dyserythropoietic anaemia; Congenital dyserythropoietic anemia; Congenital hypoplastic anaemia
Parent terms: is a Hypoplastic anemia
